Compound: 4-aminopyridine
Species: Homo sapiens
Database: DSigDB
Evidence: text mining of abstracts

Genes named with it (22):
- ABCA1 (ATP binding cassette subfamily A member 1): PMID 20593829, 23542145, 20193678, 23738010, 21536054, 21914443
- ATP8A2 (ATPase phospholipid transporting 8A2): PMID 22615976, 21996476, 21215798, 22227201, 21740909, 24605086
- CA3 (carbonic anhydrase 3): PMID 20302917, 22621942, 21668440, 22496530, 20955719, 19732136
- CSF2RA (colony stimulating factor 2 receptor subunit alpha): PMID 22108549, 23270994, 22131386, 24372173, 22045627, 22609784
- CYP2C8 (cytochrome P450 family 2 subfamily C member 8): PMID 22135060, 22146404, 24995361, 24533129, 24096832, 23738010
- DNMT1 (DNA methyltransferase 1): PMID 21371023, 22131406, 20857407, 22641786, 20130208, 20720182
- EDN1 (endothelin 1): PMID 22964465, 22260985, 20465591, 24781737, 20493185, 20493185
- EPHB2 (EPH receptor B2): PMID 21216268, 23167655, 21536054, 21721589, 22759588
- GCK (glucokinase): PMID 20302917, 22560931, 21236249, 20130208, 20571736
- HK1 (hexokinase 1): PMID 20357183, 22560931, 21486782, 23026372, 20857407, 24507703
- HPCA (hippocalcin): PMID 21734179, 23451282, 20505092, 21950989, 23542145, 23542145
- IKZF1 (IKAROS family zinc finger 1): PMID 24210386, 21486286, 23082064, 20460121, 24350275
- KCNC1 (potassium voltage-gated channel subfamily C member 1): PMID 21750937, 20083165, 24326337, 24995361, 21211550, 24462100
- KCND3 (potassium voltage-gated channel subfamily D member 3): PMID 21211550, 20044444, 24710898, 23082064, 20051248
- MAPK3 (mitogen-activated protein kinase 3): PMID 24199834, 21216268, 23167655, 23738010, 21536054, 21536054
- MTR (5-methyltetrahydrofolate-homocysteine methyltransferase): PMID 23157466, 21573085, 19966074, 22073939, 23799913, 24236901
- PLXNA3 (plexin A3): PMID 20870652, 20444021, 22209615, 23220620, 24146440
- PRDX2 (peroxiredoxin 2): PMID 19931239, 21793338, 22964465, 23069757, 22884625, 21094224
- RYR1 (ryanodine receptor 1): PMID 23342970, 22357973, 21790607, 21216268, 21720189, 22142530
- SLC25A20 (solute carrier family 25 member 20): PMID 20179886, 23713348, 22621942, 23648994, 20638947, 21676499
- SLC6A3 (solute carrier family 6 member 3): PMID 19537935, 22563445, 20955719, 20083165, 22372627, 22081320
- SLC7A1 (solute carrier family 7 member 1): PMID 20805095, 24618540, 22155162, 21615723, 24781737, 20888349
